unconventional
Homo sapiens, Harmonizome dataset GeneRIF Biological Term Annotations

Set type: biological term
Association: gene-biological term associations from literature-supported statements describing functions of genes
Measurement: association by literature curation

Genes (35):
CD14, MYO18B, CD302, PLAC8, TGFA, XBP1, CLEC7A, SRC, SNCG, SACS, CTSB, IKZF1, MTPN, WNT5A, ELMO1, KIF13A, FGF2, MYO5A, KCNJ12, PTK2B, CASP6, PIK3CA, NTRK1, PANK2, MARCKS,
BID, MAPK1, RELA, ITGB5, HMMR, TP53, DOCK1, MYOC, PPL, LTA
